# H3K4me1 H1-hESC hg19

Organism: Homo sapiens
Source: Enrichr library ENCODE Histone Modifications 2015
Set type: genes marked by a histone modification in a cell type, from ChIP-seq
Resource: http://genome.ucsc.edu/ENCODE/downloads.html

Genes (2000):
A4GALT, AADACL3, AADACL4, ABCA2, ABCB6, ABCB9, ABCG2, ABHD1, ABHD14A, ABHD14A-ACY1, ABHD4, ABO, ACAN, ACOT1, ACOT11, ACP2, ACP3, ACSBG1, ACSM5, ACTC1, ACTG2, ACTMAP, ADAP1, ADAP2, ADARB2-AS1,
ADCY10, ADCY3, ADCY5, ADGRB1, ADGRD2, ADGRF2P, ADH6, ADIPOR1, ADORA1, ADORA2A-AS1, ADRA1B, ADRA2B, ADRB2, AFG2A, AGAP11, AGAP2-AS1, AGBL3, AK3, AKAP14, ALDH3A1, ALG6, ALKBH2, ALOX12, ALOX12B, ALOX15B,
ALOX15P1, ALPK3, AMBP, AMPD3, ANGPT2, ANGPT4, ANGPTL2, ANKLE1, ANKRD13B, ANKRD2, ANKRD22, ANKRD29, ANKRD35, ANKRD36BP2, ANKRD37, ANKRD45, ANKRD55, ANKRD65, ANO1, ANO3, ANO7, ANO9, ANTXR2, ANXA9, AP1B1,
AP1M1, AP1M2, APCDD1L, APLNR, APOB, APOBEC3C, APOBEC3G, APOC1, APOC1P1, APOE, AQP5, ARAP3, ARHGAP27, ARHGAP30, ARHGAP32, ARHGEF26, ARL11, ARL5C, ARL6IP5, ARL9, ASAH1, ASB16, ASCC1, ASCL1, ASCL2,
ASIC2, ASTL, ATG7, ATL1, ATOH7, ATOX1, ATP13A4, ATP13A5, ATP1A1-AS1, ATP1A2, ATP2C1, ATP5MC3, ATP5MJ, ATP6V0E2, ATP8B4, ATXN7L3, ATXN8OS, B3GALT2, B3GAT3, B3GNT4, B3GNT8, B4GALNT2, B4GALT3, B9D1, BAIAP2L2,
BAK1, BANF2, BATF2, BBC3, BCAM, BCKDK, BCOR, BEGAIN, BEST1, BEX3, BHLHA15, BHLHE22, BHMT, BICDL3P, BIRC3, BLOC1S2, BMP3, BMP5, BMP8A, BMPER, BRCA2, BRINP2, BRWD1-AS1, BSG, BST2,
BSX, BTBD1, BTBD17, BTBD19, BTC, C10orf53, C10orf67, C10orf95, C11orf52, C15orf32, C16orf54, C19orf81, C1orf54, C1orf56, C1orf87, C1QTNF1, C1QTNF2, C1QTNF6, C1RL-AS1, C22orf39, C22orf42, C2CD4A, C2CD4B, C2orf80, C3orf62,
C4orf33, C6orf89, C7orf33, C8G, C8orf34, C8orf48, C8orf74, CA10, CA13, CABIN1, CACNG6, CACNG7, CACTIN-AS1, CALB2, CALHM1, CALML4, CALML6, CAMK1, CARD10, CARINH, CARMN, CARTPT, CASP7, CATIP, CATSPER4,
CATSPERZ, CBLN4, CC2D2A, CCDC106, CCDC134, CCDC140, CCDC141, CCDC163, CCDC170, CCDC198, CCDC3, CCDC34, CCDC50, CCDC61, CCDC81, CCDC89, CCDC97, CCDC9B, CCL2, CCL25, CCL26, CCM2L, CCN3, CCNA1, CCR10,
CCR7, CCR8, CCS, CD109, CD164L2, CD177, CD209, CD22, CD300A, CD300LG, CD34, CD4, CD52, CD68, CD74, CDC27, CDC42EP1, CDCA7L, CDH13, CDH15, CDH17, CDH18, CDH5, CDH6, CDH9,
CDHR3, CDX4, CEMP1, CER1, CES3, CFAP100, CFAP161, CFAP299, CFAP44, CFAP45, CFAP53, CFAP58, CFAP73, CFAP74, CFAP91, CFLAR, CFP, CFTR, CH25H, CHAD, CHAT, CHCHD1, CHCT1, CHEK1, CHGA,
CHI3L1, CHL1, CHMP3, CHMP4A, CHORDC1, CHP2, CHRNA6, CIB4, CIBAR2, CIITA, CIMIP1, CIMIP2B, CIMIP2C, CIMIP5, CIMIP6, CIROZ, CKLF, CKLF-CMTM1, CLBA1, CLCF1, CLCN7, CLDN15, CLDN3, CLEC11A, CLEC1A,
CLEC2B, CLEC3A, CLEC4GP1, CLEC6A, CLEC7A, CLIC3, CLMP, CLPSL2, CLRN2, CLSTN3, CLXN, CMKLR1, CMKLR2, CMTM3, CMTM5, CMYA5, CNFN, CNMD, CNN1, CNNM1, CNRIP1, CNTLN, CNTN6, CNTNAP4, COA4,
COCH, COG6, COL12A1, COL19A1, COL1A1, COL25A1, COL5A2, COL6A3, COL6A5, COL7A1, COLQ, COMMD7, COMP, COQ6, COQ8B, CORO7, CORO7-PAM16, COX19, COX4I2, COX6A2, CPA6, CPAP, CPLX2, CPLX3, CPNE8,
CPNE9, CPQ, CPT2, CPVL, CPXM2, CREB5, CREG1, CREG2, CRH, CRIP1, CRIPTO, CRIPTO3, CRISPLD2, CROCCP2, CRX, CRY2, CRYBA2, CRYBG2, CRYGB, CSF1R, CST11, CSTPP1, CTAGE7P, CTSH, CTSL,
CTXN1, CTXN2, CTXN3, CUEDC1, CUL2, CUL9, CWH43, CXCL17, CXCL5, CXCR2, CYP24A1, CYP27C1, CYP2U1, CYP4X1, CYP7B1, DAB1, DAND5, DBNDD2, DDAH1, DDX1, DDX19B, DDX3Y, DDX56, DDX60, DENND1C,
DEPDC5, DERL3, DGAT1, DGKH, DHODH, DIPK1C, DIRAS3, DISC1, DKFZP434A062, DKK4, DLAT, DLEC1, DLEU7, DLK2, DMKN, DMRT1, DNAH10, DNAH14, DNAH3, DNAI2, DNAJC15, DNAJC22, DNAJC5G, DNALI1, DNM3OS,
DNMT1, DOC2GP, DOCK8-AS1, DOHH, DOK4, DPEP1, DPM2, DPYSL2, DRC12, DRC5, DRC7, DRC9, DRP2, DSCAM, DSG3, DSTNP2, DTX3L, DUOXA1, DYDC1, DYDC2, DYNC1I1, DYNLRB2, DYNLT3, EBI3, ECE1,
ECEL1, ECHDC2, ECSCR, ECT2L, EDA2R, EDEM3, EDN1, EFCAB10, EFHB, EFNA1, EFNB3, EGF, EGFL6, EIF4EBP1, EIF5A, ELAPOR1, ELF5, ELK4, ELMO1, ELOA2, EME1, EME2, EMILIN3, EMP1, EMP2,
EMX1, ENDOG, ENKUR, ENOX1, ENPEP, ENPP2, ENPP5, EOMES, EPHX2, EPM2A, EPSTI1, ERC2-IT1, ERH, ERICH6B, ERMN, ESD, ESX1, ETNPPL, ETV2, EVA1B, EVI5, EVPL, EXD1, EXOC3L2, EXOC7,
EXOSC5, EXTL1, F10, F13A1, F5, F7, FABP3, FABP6, FABP7, FADD, FAIM, FAM135B, FAM162A, FAM162B, FAM184B, FAM218A, FAM219B, FAM221B, FAM3B, FAM47E-STBD1, FAM89B, FANCL, FANCM, FARSA, FAT4,
FAXC, FBLN2, FBXO15, FBXO43, FBXO47, FCHO2, FCN3, FDX2, FER1L5, FERD3L, FERMT3, FES, FGA, FGD3, FGF1, FGF14, FGF20, FGF6, FGFBP1, FGFBP2, FGL2, FGR, FHL2, FIGNL1, FILIP1,
FKBP11, FLII, FLJ35390, FLJ45079, FLJ90757, FLRT3, FLT3, FMO4, FNDC11, FOXA2, FOXD2, FOXD4, FOXL2, FOXL2NB, FOXRED2, FPGT, FPGT-TNNI3K, FREM3, FRMD3, FRMD8, FRMPD1, FRMPD4, FRRS1L, FSHR, FUBP1,
FUNDC1, FUT2, FUT4, FXYD5, FXYD6, FYTTD1, FZD8, G0S2, GAB3, GABRA5, GABRB1, GABRG2, GABRR1, GABRR2, GAL3ST1, GALC, GALNT17, GALNT5, GALP, GANC, GAPT, GAPVD1, GAS2L2, GATD3, GCNT2,
GDF15, GDI1, GDPD3, GDPGP1, GFI1B, GFRA1, GFRA4, GGA1, GGNBP1, GH2, GHDC, GIMAP4, GINS1, GIPC3, GJA5, GJB3, GJB4, GJB5, GJC3, GJD2, GLDN, GLIPR1L1, GLOD5, GLT8D2, GLTPD2,
GMEB1, GNAL, GNB3, GNG11, GNG2, GNGT2, GNMT, GNPDA1, GOLM1, GOLT1A, GORASP2, GOT1L1, GOT2, GP9, GPATCH4, GPD1, GPD2, GPHA2, GPI, GPN3, GPR132, GPR137, GPR139, GPR143, GPR151,
GPR155, GPR173, GPR20, GPR22, GPR26, GPR37L1, GPR52, GPR6, GPR68, GPR83, GPRC5A, GPRC5C, GPSM1, GPX2, GPX6, GRB7, GREM1, GRIA1, GRID2, GRIK4, GRIN3A, GRIP1, GRM1, GRM8, GSDME,
GSPT1, GSTM2, GSTM3, GTF3A, GUSBP11, GUSBP5, GYS1, GYS2, H4C13, HACD2, HACD3, HACL1, HADH, HAPLN2, HAPLN3, HAR1A, HAUS4, HBEGF, HCG25, HCK, HCLS1, HDAC3, HEMK2, HEPHL1, HERC6,
HERPUD1, HES7, HGF, HHIPL1, HINT1, HIPK2, HIPK4, HK3, HLA-L, HMOX2, HNMT, HOPX, HOXA13, HOXA2, HOXA4, HOXA5, HOXA6, HOXB3, HOXB9, HOXC11, HOXC9, HPGD, HRC, HRG, HRH2,
HSD17B11, HSD17B14, HSPB1, HTR1E, HTR2A, HTR3B, HTR5A, HVCN1, HYPK, ICAM1, ICAM2, ICAM3, ICAM5, IER5L, IFI30, IFI6, IFIT1B, IFIT3, IFITM2, IFITM3, IFRD2, IFT172, IGFBP3, IGSF22, IHH,
IKZF4, IL10RB, IL12A, IL12RB2, IL15RA, IL17D, IL18, IL23A, IL5RA, IL7, INF2, INPP1, INPP4B, INPP5J, INSYN1, IQCK, IQSEC1, IRAK2, IRAK3, IRF9, ITGA11, ITGA5, ITGAD, ITLN2, IVD,
JAK2, JAK3, JPH1, JPH2, JSRP1, JUN, KARS1, KAT2A, KATNA1, KCNA1, KCNC4, KCNH4, KCNIP1, KCNJ15, KCNK10, KCNK13, KCNK4, KCNN4, KCNQ5, KCNRG, KCNS1, KCP, KCTD4, KDELR3, KDM5D,
KDM6B, KDM8, KDR, KEL, KIAA0408, KIF18A, KIF23, KIRREL1, KIRREL2, KISS1, KLF2, KLHDC1, KLHDC7A, KLHL14, KLHL33, KLK10, KLK12, KLK5, KLK6, KLK7, KLK8, KNCN, KNSTRN, KPTN, KRT19,
KRTAP10-1, KRTAP10-7, KRTAP13-3, KRTAP13-4, KRTAP3-1, KRTCAP3, KSR1, LACC1, LAGE3, LAMC3, LCAT, LCN6, LCTL, LDHA, LDHC, LETM2, LFNG, LGALS1, LGI3, LGI4, LGR5, LHCGR, LHFPL7, LIN37, LINC00051,
LINC00102, LINC00111, LINC00265, LINC00324, LINC00336, LINC00339, LINC00473, LINC00615, LINC00685, LINC00954, LINC01512, LINC01549, LINC01550, LINC01558, LINC01600, LINC02393, LINC02716, LINC02870, LINC02872, LINC02897, LINC02908, LINC02913, LINC03122, LIPH, LMNA,
LMNTD1, LMO1, LMO3, LOC100127983, LOC100128071, LOC100128164, LOC100128977, LOC100128993, LOC100129196, LOC100129427, LOC100129480, LOC100129620, LOC100130148, LOC100130386, LOC100130522, LOC100130581, LOC100130855, LOC100131094, LOC100131289, LOC100131347, LOC100131551, LOC100132831, LOC100134015, LOC100270746, LOC100271832,
LOC100287010, LOC100287036, LOC100287314, LOC100287559, LOC100288432, LOC100288748, LOC100505540, LOC100505549, LOC100505658, LOC100505681, LOC100505715, LOC100505746, LOC100505835, LOC100506046, LOC100506134, LOC100506497, LOC100506599, LOC100506655, LOC100506776, LOC100506795, LOC100506801, LOC100507156, LOC100507346, LOC100653515, LOC149134,
LOC149773, LOC151484, LOC152225, LOC155060, LOC255130, LOC284023, LOC284276, LOC284379, LOC284648, LOC284751, LOC284837, LOC284865, LOC284933, LOC285441, LOC285626, LOC339529, LOC387646, LOC390940, LOC400548, LOC400620, LOC400940, LOC401463, LOC407835, LOC440117, LOC440335,
LOC440356, LOC440925, LOC441177, LOC442421, LOC494558, LOC554223, LOC644145, LOC644248, LOC645434, LOC646168, LOC647323, LOC678655, LOC728012, LOC728084, LOC729678, LOC729966, LOC730091, LOC730102, LOC91149, LONRF2, LPL, LRFN5, LRG1, LRMDA, LRP2,
LRRC17, LRRC23, LRRC25, LRRC34, LRRC8C-DT, LRRTM4, LSAMP, LSM12, LTF, LUC7L, LURAP1, LVRN, LYPD3, LYVE1, LZTS1, LZTS3, MACROH2A2, MAGED1, MAGI2, MAK, MALAT1, MAMDC2, MAMSTR, MAN2A2, MAP10,
MAP1A, MAP1LC3B2, MAP1LC3C, MAP2K3, MAP3K13, MAP6, MAP7D2, MAPT, MARCHF1, MASP1, MAT1A, MATK, MATN4, MAVS, MBNL1, MC1R, MC4R, MCF2L-AS1, MCFD2, MCIDAS, MCMDC2, MDFIC, MDP1, MDS2, MECR,
MEGF6, MEPCE, METRN, METTL15, MFAP1, MFAP5, MFF, MFGE8, MFSD2B, MGARP, MGC15885, MGC2889, MGMT, MGST1, MICU1, MICU2, MID1, MINAR1, MINPP1, MIR1203, MIR1224, MIR1243, MIR1249, MIR128-2, MIR130B,
MIR137, MIR142, MIR143, MIR145, MIR1468, MIR146B, MIR152, MIR153-1, MIR155HG, MIR17, MIR181B2, MIR183, MIR184, MIR18A, MIR1908, MIR193B, MIR196B, MIR19A, MIR19B1, MIR202, MIR203A, MIR203B, MIR20A, MIR21, MIR22,
MIR2276, MIR2277, MIR29B1, MIR30B, MIR30D, MIR3160-1, MIR3160-2, MIR3173, MIR3190, MIR3191, MIR3193, MIR326, MIR345, MIR34B, MIR3651, MIR3656, MIR365A, MIR3660, MIR3676, MIR378D2, MIR3939, MIR425, MIR4270, MIR4288, MIR429,
MIR4308, MIR4314, MIR4322, MIR4426, MIR4434, MIR4437, MIR4443, MIR4460, MIR4482, MIR4500HG, MIR4513, MIR4645, MIR4657, MIR4683, MIR4697, MIR4708, MIR4727, MIR4745, MIR4770, MIR4780, MIR4783, MIR4784, MIR4792, MIR5047, MIR518C,
MIR574, MIR600, MIR635, MIR647, MIR659, MIR765, MIR92A1, MIR935, MIR99B, MIRLET7E, MISO1, MIX23, MKRN1, MKS1, MLF1, MLKL, MLLT10P1, MLST8, MMACHC, MMEL1, MMP10, MMP11, MMP19, MNS1, MOB2,
MOB3B, MOBP, MOCOS, MOGAT3, MON1A, MORN4, MORN5, MPI, MPND, MPZL2, MRPL24, MRPL27, MRPL40, MRPL48, MRPS25, MRPS30, MRPS34, MRPS35, MS4A3, MT1A, MT1DP, MT1E, MT1IP, MT1M, MT3,
MTCL1, MTCL2, MTERF2, MTFR1L, MTMR7, MTMR9LP, MTNR1A, MTNR1B, MTO1, MVP, MX1, MYBBP1A, MYBPC2, MYBPHL, MYD88, MYL3, MYLK2, MYLK3, MYO15B, MYO1C, MYO3A, MYO7A, MYOM2, MYOM3, MYT1,
MYT1L, NAA30, NAALADL2, NAGLU, NARF, NBPF1, NCMAP, NCOA4, NDUFAF3, NDUFS4, NDUFV1, NEAT1, NEB, NECAB1, NECAB3, NECTIN4, NEFH, NEIL3, NEK9, NEU4, NEURL3, NEUROG3, NFAM1, NFKBIA, NGLY1,
NHLRC1, NHLRC4, NLRC5, NLRP12, NMB, NME2, NMNAT2, NOD1, NODAL, NOL3, NONO, NPBWR1, NPEPL1, NPL, NPM2, NPPB, NPPC, NPR3, NPRL2, NR2E3, NR3C1, NR4A1, NRL, NRSN1, NRXN3,
NSFL1C, NSMCE1, NSMCE4A, NT5C1A, NT5C3A, NTF4, NTN3, NTS, NTSR2, NUBP1, NUDT10, NUDT17, NUDT6, NUDT8, NUP210L, NXF4, OAS2, OCIAD2, ODF2, OLFML1, OLFML3, OPTC, OR51I2, OR5E1P, OSBPL6,
OSBPL7, OSCP1, OTOP1, OTOP3, OTUB1, OXCT1, OXER1, OXSM, OXT, P2RY11, P2RY2, P3H4, P4HA3, PAAF1, PABIR3, PADI3, PAH, PAK6-AS1, PALM2AKAP2, PALM3, PALMD, PAMR1, PANK1, PAQR7, PARL,
PARN, PARP3, PARVG, PCDHB10, PCDHB14, PCDHB3, PCDHB9, PCDHGB1, PCGF5, PCGF6, PCP4, PCSK1, PDE1B, PDE4C, PDK2, PDP2, PDS5A, PDX1, PDZD7, PDZK1IP1, PEAK3, PENK, PEX11A, PEX5, PEX7,
PF4V1, PFAS, PGR, PHACTR2, PHETA2, PHF8, PHOX2B, PHYHD1, PI16, PIEZO2, PIGY, PIRT, PKDREJ, PKHD1L1, PKIA, PKIG, PKP3, PLA2G7, PLAT, PLBD1, PLCB2, PLCD4, PLCE1, PLCXD1, PLEK2,
PLEKHA4, PLEKHB2, PLEKHG5, PLEKHG6, PLIN5, PLOD3, PLPP4, PLPP7, PLPPR1, PLPPR4, PLSCR3, PLTP, PLXNB3, PM20D2, PMVK, PNPLA2, PNPLA7, PODNL1, POGLUT3, POLQ, POM121L2, PON1, POPDC1-AS1, POSTN, POU3F1,
POU4F2, PPARGC1A, PPM1L, PPM1M, PPP1R3D, PPP1R3E, PPP2R2C, PPT1, PRAC2, PRAG1, PRDM1, PRDM8, PRDX1, PRECSIT, PRICKLE3, PRKAR2A, PRLHR, PRLR, PRMT2IP, PROB1, PROCR, PROK1, PROP1, PRORSD1P, PRPH,
PRR15L, PRR19, PRRC2C, PRRG2, PRRG4, PRSS22, PRSS48, PSAPL1, PSAT1, PSD2, PSD4, PSMA8, PSMD14, PSMG2, PSORS1C2, PSTK, PSTPIP2, PTAFR, PTGDS, PTGES, PTGIR, PTPN7, PTPRO, PTPRU, PTPRVP,
PTS, PVALB, PVALEF, PVR, PXDNL, PYROXD2, RAB25, RAB27B, RAB31, RAB33B, RAB37, RAB3IL1, RABIF, RAD9A, RAET1L, RALYL, RAPGEF2, RAPSN, RASD1, RASGRF1, RASGRP2, RASIP1, RASSF6, RASSF9, RBBP9,
RBL1, RBM43, RBM6, RCAN2, RCCD1, RECK, REEP1, RELCH, RELL2, REM2, RETREG1, RFPL2, RGCC, RGS2, RGS22, RGSL1, RHBDD1, RHBDF1, RHBDL1, RHBDL2, RHOV, RIC8A, RIF1, RILP, RILPL2,
RIN1, RINL, RIOX1, RMP64, RNASE9, RNASEL, RNF111, RNF125, RNF13, RNF145, RNF182, RNF224, RNF32, RNF32-DT, ROPN1L, RPGRIP1L, RPH3AL, RPL22L1, RPP25L, RPS3, RPS6KC1, RPS6KL1, RTEL1, RTEL1-TNFRSF6B, RTL8B,
RTL9, RTP1, RUBCN, RUBCNL, RUFY3, RUNX2, RWDD2A, RXFP4, S100A10, S100B, S1PR5, SACK1A, SAMD12-AS1, SAMD15, SAP30, SAXO4, SBNO2, SCARF1, SCARNA16, SCGB1D2, SCGN, SCIN, SCN1A, SCN3B, SCRN1,
SCRN2, SCYL3, SDHAF1, SDSL, SEC14L2, SEL1L2, SELENOH, SELENON, SELENOP, SELL, SEMA6D, SEMG1, SENP5, SENP7, SEPTIN9, SERHL, SERHL2, SERINC2, SERINC4, SERPINA1, SERPINA12, SERPINB8, SERPINH1, SERTM2, SESN1,
SETD7, SFRP4, SFRP5, SFT2D2, SFTA1P, SFXN3, SFXN4, SFXN5, SGMS2, SGPP2, SH3RF3, SHD, SHE, SHF, SHISA2, SHISA3, SHISA4, SHISA7, SHISA8, SHISAL2A, SHOX, SHQ1, SHROOM1, SHROOM3, SIGLEC10,
SIGLEC15, SIPA1, SIT1, SKAP1, SKIL, SLA2, SLC11A2, SLC12A2-DT, SLC13A3, SLC16A12, SLC16A4, SLC16A8, SLC17A8, SLC18A2, SLC19A1, SLC19A3, SLC1A4, SLC22A4, SLC22A8, SLC25A18, SLC25A34, SLC25A35, SLC25A42, SLC25A45, SLC25A6,
SLC26A10P, SLC26A5, SLC27A2, SLC2A11, SLC30A10, SLC30A2, SLC34A2, SLC35A5, SLC35E4, SLC35G1, SLC37A1, SLC37A2, SLC38A3, SLC38A4, SLC39A2, SLC39A9, SLC43A1, SLC46A2, SLC46A3, SLC4A10, SLC4A1AP, SLC51B, SLC5A5, SLC5A7, SLC5A8,
SLC61A1, SLC67A1, SLC6A17, SLC6A2, SLC7A14, SLC9A2, SLC9C1, SLF2, SLFN11, SLFNL1, SLIT1, SMARCD3, SMIM24, SMIM3, SMIM43, SMIM45, SMOC2, SMPD1, SMPDL3A, SMTNL2, SMYD1, SMYD3, SNAI3, SNAP23, SNAPC2,
SNCG, SNORA17A, SNORA17B, SNORA33, SNORA44, SNORA47, SNORA48, SNORA52, SNORA59A, SNORA59B, SNORA6, SNORA61, SNORA70, SNORA71E, SNORA74A, SNORA84, SNORD110, SNORD139, SNORD1C, SNORD29, SNORD30, SNORD32A, SNORD38A, SNORD44, SNORD45B,
SNORD4A, SNORD58A, SNORD59A, SNORD72, SNORD77, SNORD80, SNORD83B, SNORD88C, SNRNP27, SNUPN, SNX15, SNX16, SNX19, SNX21, SNX25, SNX32, SOD3, SORBS2, SOSTDC1, SOX10, SP110, SP7, SPACA9, SPAG17, SPAG6,
SPARCL1, SPATA24, SPATA41, SPATS1, SPDYC, SPEF1, SPEG, SPG21, SPHK1, SPHKAP, SPIB, SPMIP3, SPMIP5, SPN, SPON1, SPP1, SPTB, SQOR, SRA1, SRSF8, SRY, SSC5D, SSR4P1, SST, ST20-AS1,
ST6GALNAC2, STAR, STAT4, STBD1, STEAP4, STK32B, STMN2, STPG1, SUB1, SUCLG2, SULF2, SULT1A2, SULT1C2, SUMF2, SUSD2, SVOP, SYCN, SYNC, SYNE1, SYPL1, SYT12, SYTL4, TAGLN3, TAS1R1, TAS1R3,
TAS2R7, TBC1D13, TBC1D15, TBC1D19, TBCEL, TBKBP1, TBL1Y, TBR1, TBX1, TBX22, TBX4, TCEAL7, TCEAL8, TCIM, TCL1B, TEK, TEKT1, TEKT3, TEKTIP1, TERF2IP, TEX26, TFF1, TFPI, TGFB2, TGFBI,
THBD, THBS1, THTPA, THUMPD3, TICAM2, TIFA, TIGD7, TIMM50, TIMP1, TIMP4, TINF2, TIPE2, TIRAP, TLCD4-RWDD3, TLE5, TLE6, TLN2, TLR2, TLR5, TLR9, TLX1, TLX1NB, TM4SF1, TMC2, TMC3,
TMC4, TMEM107, TMEM125, TMEM143, TMEM171, TMEM176A, TMEM179, TMEM200C, TMEM213, TMEM215, TMEM216, TMEM232, TMEM235, TMEM242, TMEM248, TMEM278, TMEM39A, TMEM40, TMEM41B, TMEM51, TMEM51-AS1, TMEM63A, TMEM63B, TMEM72, TMEM74B,
TMEM82, TMEM88, TMEM92, TMIE, TMPRSS11BNL, TMPRSS11F, TMPRSS12, TMPRSS13, TMPRSS4, TMPRSS5, TMPRSS6, TMT1A, TMT1B, TMX1, TNC, TNFAIP6, TNFAIP8L2-SCNM1, TNFRSF10A, TNFRSF10A-DT, TNFRSF10C, TNFRSF10D, TNFRSF11B, TNFRSF14, TNFRSF18, TNFRSF19,
TNFRSF8, TNFSF13, TNFSF15, TNIP1, TNN, TNNC2, TNNT1, TNS1, TOM1, TOMM20, TOP1P2, TP53TG5, TPP1, TRABD2A, TRAPPC9, TRDMT1, TREH, TRIM15, TRIM21, TRIM29, TRIM36, TRIM38, TRIM44, TRIM54, TRIM56,
TRIM62, TRIM9, TRIOBP, TRO, TRPC6, TRPC7, TRPV2, TSHR, TSHZ2, TSNAXIP1, TSPAN3, TSPOAP1, TSPYL3, TSSK3, TSSK6, TTC16, TTC22, TTC4, TTLL10, TTLL13, TUBA4B, TUBA8, TUBB3, TUBG2, TUSC1,
TUSC2, TUSC3, TXNDC15, UBALD1, UBE2D4, UBE2G2, UBE2L3, UBE3D, UBXN1, UBXN11, UGGT2, UGT1A6, UNC5CL, UPK1B, UPK2, UPK3B, URGCP, UTS2B, VAV1, VCAM1, VDAC2, VEGFD, VEPH1, VESTAR, VGLL4,
VIL1, VMO1, VPREB3, VPS11, VWA2, VWA3A, VWA5B1, VWC2, VWDE, VWF, WASHC3, WDR41, WDR45, WDR49, WDR54, WDR76, WDR93, WFDC21P, WFDC5, WHAMM, WIPF1, WNK4, WNT3A, WNT8A, XCR1,
XPNPEP2, XYLB, YIPF1, YWHAH-AS1, YWHAQ, YWHAZ, ZBBX, ZBED6, ZBTB14, ZBTB17, ZBTB18, ZBTB47, ZC2HC1A, ZC3HAV1L, ZCCHC14, ZCWPW1, ZDHHC12, ZFP92, ZFYVE19, ZHX1, ZMAT3, ZMYM1, ZMYND10, ZNF106, ZNF135,
ZNF232, ZNF236, ZNF295-AS1, ZNF319, ZNF343, ZNF385C, ZNF396, ZNF418, ZNF436, ZNF441, ZNF491, ZNF518A, ZNF593, ZNF609, ZNF628, ZNF648, ZNF700, ZNF704, ZNF75A, ZNF833P, ZNF843, ZNHIT1, ZSCAN23, ZSCAN29, ZSWIM3
